# Spindle-shaped finger

Organism: Homo sapiens
Source: Human Phenotype Ontology gene annotations

Swelling of the hand at the knuckles, that gives the fingers a spindle shape (i.e., a round stick with tapered end and a broader base).

Genes with this phenotype in their diseases (1):
- KIF7 (kinesin family member 7): Multiple epiphyseal dysplasia-macrocephaly-facial dysmorphism syndrome (ORPHA:166024, very frequent)

Identifier: HP:0031092
Parent terms: is a Abnormal finger morphology
